Organism: Mus musculus
Source: Gene Ontology annotations
Aspect: biological process
Evidence codes: IEA electronic annotation; ISO sequence orthology; ISS sequence or structural similarity

Genes annotated directly (2):
- Pla2g2f (phospholipase A2, group IIF): involved in, ISS; IEA; ISO
- Serac1 (serine active site containing 1): involved in, IEA; ISO

GO term: phosphatidylglycerol acyl-chain remodeling
Remodeling the acyl chains of phosphatidylglycerol, through sequential deacylation and re-acylation reactions, to generate phosphatidylglycerol containing different types of fatty acid acyl chains.
Identifier: GO:0036148
Synonyms: phosphatidylglycerol acyl-chain remodelling
Parent terms: is a phosphatidylglycerol metabolic process
